inulinase activity
Saccharomyces cerevisiae S288C, Gene Ontology annotations

Catalysis of the endohydrolysis of 2,1-beta-D-fructosidic linkages in inulin.

Identifier: GO:0051670
Synonyms: 2,1-beta-D-fructan fructanohydrolase activity; endo-inulinase activity; exoinulinase activity; indoinulinase activity; inulase activity
Parent terms: is a hydrolase activity, hydrolyzing O-glycosyl compounds
Aspect: molecular function
Evidence codes: IDA direct assay

Genes annotated directly (1):
- SUC2 (beta-fructofuranosidase SUC2): enables, IDA PMID:23104410
